Set: spinous
Species: Homo sapiens
Database: Harmonizome dataset GeneRIF Biological Term Annotations
Set type: biological term
Association: gene-biological term associations from literature-supported statements describing functions of genes
Measurement: association by literature curation

Genes (7):
- CASP3 (caspase 3)
- DKK3 (dickkopf Wnt signaling pathway inhibitor 3)
- ERBB2 (erb-b2 receptor tyrosine kinase 2)
- ERBB3 (erb-b2 receptor tyrosine kinase 3)
- MCL1 (MCL1 apoptosis regulator, BCL2 family member)
- PKP1 (plakophilin 1)
- TLR2 (toll like receptor 2)
